Relations of Homo sapiens ZNF407-AS1 in curated interaction databases, through Pathway Commons

ZNF407-AS1 interacts with DDX39A (BioGRID) [PMID 32393512].